Gene list: chronic kidney disease progression
Species: Homo sapiens
Database: Enrichr library Enrichr Users Contributed Lists 2020
Set type: gene lists contributed by users
Resource: https://maayanlab.cloud/Enrichr

Genes (22):
ADGRV1, BRINP3, CLEC4C, CNOT7, DPP9, FAM124B, FAT1, HS3ST4, ICOSLG, MTMR7, OTOL1, POLDIP2, PPARGC1A, RASGEF1C, RBM47, SARM1, SERPINE2, SLC2A1, STAP1, TPPP, VPS37A, ZDHHC2
